GO term: mRNA cap methyltransferase RNMT:RAMAC complex
Species: Mus musculus
Database: Gene Ontology annotations
Description: A protein complex that consists of RNA guanine-7 methyltransferase (RNMT) and RNA guanine-7 methyltransferase activating subunit (RAMAC) and is involved in mRNA cap methylation.
Identifier: GO:0160130
Parent terms: is a methyltransferase complex
Aspect: cellular component
Evidence codes: IEA electronic annotation; ISO sequence orthology; ISS sequence or structural similarity

Genes annotated directly (3):
- Rnmt (RNA (guanine-7-) methyltransferase): part of, ISS; IEA; ISO
- Ramacl (RNA guanine-7 methyltransferase activating subunit like): part of, ISO
- Ramac (RNA guanine-7 methyltransferase activating subunit): part of, ISS; ISO
